Organism: Homo sapiens
Source: Gene Ontology annotations
Aspect: biological process
Evidence codes: IMP mutant phenotype; NAS non-traceable author statement

Genes annotated directly (4):
- TTI1 (TELO2 interacting protein 1): involved in, NAS PMID:20810650; IMP PMID:36724785
- TTI2 (TELO2 interacting protein 2): involved in, NAS PMID:20810650
- CCAR2 (cell cycle and apoptosis regulator 2): involved in, IMP PMID:23352644
- TELO2 (telomere maintenance 2): involved in, NAS PMID:20810650

Complexes and other annotated entities (1):
- TTT complex: involved in, NAS PMID:20810650

Further genes annotated to more specific terms (1):
- MAP3K20 (mitogen-activated protein kinase kinase kinase 20)

GO term: positive regulation of DNA damage checkpoint
Any process that activates or increases the frequency, rate or extent of a DNA damage checkpoint.
Identifier: GO:2000003
Parent terms: is a positive regulation of cell cycle checkpoint; is a regulation of DNA damage checkpoint
Regulates: positively regulates DNA damage checkpoint signaling
Child terms with annotated genes: positive regulation of mitotic DNA damage checkpoint (1)
